vacuole
Candidozyma auris, Gene Ontology annotations

A closed structure, found only in eukaryotic cells, that is completely surrounded by unit membrane and contains liquid material. Cells contain one or several vacuoles, that may have different functions from each other. Vacuoles have a diverse array of functions. They can act as a storage organelle for nutrients or waste products, as a degradative compartment, as a cost-effective way of increasing cell size, and as a homeostatic regulator controlling both turgor pressure and pH of the cytosol.

Identifier: GO:0005773
Parent terms: is a intracellular membrane-bounded organelle; part of cytoplasm
Child terms with annotated genes: storage vacuole (25); lytic vacuole (25); vacuolar membrane (18); vacuolar lumen (3)
Aspect: cellular component
Evidence codes: IEA electronic annotation

Genes annotated directly (3):
- B9J08_002325: located in, IEA
- CJI97_003865: located in, IEA
- B9J08_003793: located in, IEA

Further genes annotated to more specific terms (35):
- B9J08_000023
- B9J08_000056
- B9J08_000235
- B9J08_000602
- B9J08_000756
- B9J08_001138
- B9J08_001150
- B9J08_001323
- B9J08_001383
- B9J08_001464
- B9J08_001563
- B9J08_001677
- B9J08_001776
- B9J08_002146
- B9J08_002173
- B9J08_002699
- B9J08_003344
- B9J08_003355
- B9J08_003391
- B9J08_003720
- B9J08_003883
- B9J08_003983
- B9J08_004206
- B9J08_004240
- B9J08_004259
- B9J08_004648
- B9J08_004776
- B9J08_004797
- B9J08_004827
- B9J08_004948
- B9J08_005081
- B9J08_005165
- CJI97_001456
- CJI97_002751
- TPK2 (cAMP-dependent protein kinase catalytic subunit)
